# autosomal recessive congenital ichthyosis 9

Organism: Xenopus tropicalis
Source: Alliance of Genome Resources disease annotations
Evidence codes: IEA electronic annotation

An autosomal recessive congenital ichthyosis characterized by fine erythrodermic scales, palmoplantar hyperlinearity, thick orthohyperkeratosis, hypergranulosis, moderate acanthosis and mild alopecia that has material basis in homozygous mutation in the CERS3 gene on chromosome 15q26.

Associated genes (1):
- cers3 (ceramide synthase 3): implicated via orthology, IEA based on CERS3 (Hsa)

Identifier: DOID:0060718
Synonyms: ARCI9
Parent terms: is a autosomal recessive congenital ichthyosis
